mitochondrial chromosome
Candida tropicalis MYA-3404, Gene Ontology annotations

A chromosome found in the mitochondrion of a eukaryotic cell.

Identifier: GO:0000262
Parent terms: is a chromosome; part of mitochondrial nucleoid
Aspect: cellular component
Evidence codes: IEA electronic annotation

Genes annotated directly (2):
- MGM101 (Mgm101p): located in, IEA
- HFL1 (DNA polymerase epsilon noncatalytic subunit): located in, IEA
